# adult chitin-containing cuticle pigmentation

Organism: Drosophila melanogaster
Source: Gene Ontology annotations
Aspect: biological process
Evidence codes: IMP mutant phenotype

Establishment of the adult pattern of pigmentation in the chitin-containing cuticle of an organism. An example of this is the adult cuticle pigmentation process in Drosophila melanogaster.

Genes annotated directly (6):
- ATP7 (ATP7): involved in, IMP PMID:16251357
- Ddc (Dopa decarboxylase): involved in, IMP PMID:21808060
- Duox (Dual oxidase): involved in, IMP PMID:21808060
- Ype (Yippee): involved in, IMP PMID:35266526
- ple (pale): involved in, IMP PMID:21808060
- e (ebony): involved in, IMP PMID:11934851; IMP PMID:20019281; IMP PMID:21878507

Identifier: GO:0048085
Parent terms: is a cuticle pigmentation; part of chitin-based cuticle sclerotization
